# positive regulation of interferon-beta production

Organism: Homo sapiens
Source: Gene Ontology annotations
Aspect: biological process
Evidence codes: IDA direct assay; IEA electronic annotation; IMP mutant phenotype; ISS sequence or structural similarity; NAS non-traceable author statement; TAS traceable author statement

Any process that activates or increases the frequency, rate, or extent of interferon-beta production.

Genes annotated directly (42):
- POLR3B (RNA polymerase III subunit B): involved in, IMP PMID:19609254
- PTPN11 (protein tyrosine phosphatase non-receptor type 11): involved in, ISS (occurs in macrophage; part of cellular response to lipopolysaccharide); IEA
- POLR3A (RNA polymerase III subunit A): involved in, IMP PMID:19609254
- IRF7 (interferon regulatory factor 7): involved in, TAS PMID:16979567; IMP PMID:22065573
- RIGI (RNA sensor RIG-I): acts upstream of or within, IDA PMID:31390091 | involved in, IDA PMID:17079289; IMP PMID:19609254; IMP PMID:19631370; IMP PMID:21957149; 1 more
- RIOK3 (RIO kinase 3): involved in, IMP PMID:24807708
- TBK1 (TANK binding kinase 1): acts upstream of or within, IDA PMID:31390091 | involved in, IDA PMID:16127453; IEA
- ZC3HAV1 (zinc finger CCCH-type containing, antiviral 1): involved in, IDA PMID:21102435
- TLR2 (toll like receptor 2): involved in, ISS
- DHX9 (DExH-box helicase 9): involved in, IMP PMID:21957149
- TLR3 (toll like receptor 3): involved in, IMP PMID:12054664; IDA PMID:16286015; ISS; IEA
- DHX35 (DEAH-box helicase 35): involved in, IMP PMID:39037956
- OAS1 (2'-5'-oligoadenylate synthetase 1): involved in, IMP (part of macrophage; part of defense response to bacterium) PMID:30822544
- TRADD (TNFRSF1A associated via death domain): acts upstream of or within, IDA PMID:31390091
- OAS2 (2'-5'-oligoadenylate synthetase 2): involved in, IMP (part of macrophage; part of defense response to bacterium) PMID:30822544
- TRAF3IP3 (TRAF3 interacting protein 3): acts upstream of or within, IMP PMID:31390091
- POLR3F (RNA polymerase III subunit F): involved in, IMP PMID:19631370
- OAS3 (2'-5'-oligoadenylate synthetase 3): involved in, IMP (part of macrophage; part of defense response to bacterium) PMID:30822544
- IRF5 (interferon regulatory factor 5): involved in, IDA PMID:22412986
- RIPK2 (receptor interacting serine/threonine kinase 2): involved in, NAS PMID:22412986
- HSP90AA1 (heat shock protein 90 alpha family class A member 1): involved in, IDA PMID:20628368
- HMGB1 (high mobility group box 1): involved in, IEA
- STING1 (stimulator of interferon response cGAMP interactor 1): involved in, IMP PMID:19433799; IDA PMID:21074459; IDA PMID:25254379; IEA
- IRF3 (interferon regulatory factor 3): acts upstream of or within, IDA PMID:31390091 | involved in, TAS PMID:16979567; ISS; IEA
- IRF1 (interferon regulatory factor 1): involved in, IMP PMID:21389130
- DDX3X (DEAD-box helicase 3 X-linked): involved in, TAS PMID:18583960; TAS PMID:18636090; IDA PMID:27980081; IDA PMID:31575075
- ARRDC4 (arrestin domain containing 4): involved in, IDA PMID:28594402
- ISG15 (ISG15 ubiquitin like modifier): involved in, IDA PMID:33727702
- TRIM56 (tripartite motif containing 56): involved in, ISS
- TRIM65 (tripartite motif containing 65): involved in, IDA PMID:28594402; IEA
- TLR4 (toll like receptor 4): involved in, ISS; IEA
- TLR8 (toll like receptor 8): involved in, IDA PMID:16286015; IEA
- IFIH1 (interferon induced with helicase C domain 1): involved in, TAS PMID:17079289; IDA PMID:17600090; IMP PMID:19656871; IMP PMID:21957149; 1 more
- POLR3G (RNA polymerase III subunit G): involved in, IMP PMID:19609254; IMP PMID:19631370
- MAVS (mitochondrial antiviral signaling protein): acts upstream of or within, IDA PMID:31390091 | involved in, IDA PMID:16127453; IMP PMID:19609254; IMP PMID:19631370; IDA PMID:20628368; 2 more
- TLR7 (toll like receptor 7): involved in, IDA PMID:16286015; IEA
- RNF135 (ring finger protein 135): involved in, IMP PMID:19017631
- TOMM70 (translocase of outer mitochondrial membrane 70): involved in, IDA PMID:20628368
- HMGB2 (high mobility group box 2): involved in, IEA
- POLR3D (RNA polymerase III subunit D): involved in, IDA PMID:19631370
- POLR3C (RNA polymerase III subunit C): involved in, IMP PMID:19609254
- TLR9 (toll like receptor 9): involved in, IDA PMID:16286015; ISS; IEA

Identifier: GO:0032728
Synonyms: positive regulation of IFN-beta production; up regulation of interferon-beta production; up-regulation of interferon-beta production; upregulation of interferon-beta production
Parent terms: is a positive regulation of type I interferon production; is a regulation of interferon-beta production
Regulates: positively regulates interferon-beta production
